Organism: Homo sapiens
Source: Enrichr library Rummagene signatures
Set type: gene sets mined from supplementary tables of open-access papers
Resource: https://rummagene.com/

Labelled up (728):
NAF1, GPX7, NET1, TSPAN33, COL11A1, PHACTR1, BDKRB1, TSC22D2, HS6ST2, FRZB, ME1, MEST, NME2P1, SYT13, MICAL1, INO80C, PROSER2, VWA2, IFIT1B, FZD8, LPL, ODAM, PRKG1, AMOT, ANXA8L1,
IER2, BAIAP2, WFDC3, MCF2L, TSPAN13, CLIP4, MALSU1, WNT5A, MDFIC, DPEP1, GPC2, GPX8, BARX1, S100A6, FAM241B, BMP1, DAPK2, SIL1, RIN2, SPART, CTHRC1, SYTL5, NAA20, PLEK2, PAMR1,
SLC30A2, MALL, PRICKLE2, GSTA1, RASA3, SLCO2B1, CYB5R1, PCP4, MINPP1, CLEC1B, MBD2, CCNI, CYB5A, HEPH, PLEKHA6, GALNT10, TRMT9B, P2RX4, ST3GAL1, UGT2B11, LIMS2, GAA, FIG4, UGT2B28, DHRS7,
EID1, C1QTNF1, ADAM19, DEFB1, FAM110B, DNASE2, PARVB, CADM1, CRADD, HERPUD2, CTIF, CAV2, ANTXR1, GREB1L, ATP9A, HAND1, NFKBIZ, KIF26B, KLRB1, IGSF8, PRTG, SMARCD3, ACBD6, RNF103, CD69,
IBTK, PRDM6, PKIG, ST6GALNAC6, C1QTNF12, NTRK3, OSMR, GATA6, SLC38A11, SEZ6L2, SLC41A3, MT2A, CERCAM, CITED4, KDM1B, CDH3, NECTIN2, LRP2, DRAM2, GSTM3, DECR1, WWC1, RGS9, TIMMDC1, NMNAT2,
CCDC3, HOMER3, EVA1A, ISL1, HDLBP, ABHD2, CMTM7, PAPSS2, DOC2B, CTNNA1, SH3TC1, TFRC, MAP1LC3A, TNNT2, ANGPTL2, ZNF219, GLRX, PLPP4, HMGCS2, ATP2C2, DNASE1L3, LIMS1, TMEM65, TGM2, S100A11,
NCAM1, PPARG, SOX18, UGT2B7, BAMBI, NAB1, TBC1D9, GGT5, PTPRU, SLC22A3, BDKRB2, PERP, CAPN6, SCCPDH, HSPB8, STEAP3, TUFT1, TMED3, ELF1, MPZL1, SLC25A4, SH3RF2, PSMB1, EEF1A2, GSTA3,
ARHGAP23, GREM1, LPAR6, SNX9, SSX2IP, CLU, NME1-NME2, HACD4, CD40, PTRHD1, CDO1, EML1, DLGAP3, GRM5, SVEP1, DGKK, TDRD7, MORF4L2, KCNQ2, EGR1, ZNF395, SLC47A2, OTP, RHOD, MARK3,
CD99, HCK, PAQR8, GALNT5, AHRR, ANG, SOX6, JPH2, ARHGEF6, PODXL2, NCOA4, ULK2, CCDC69, SEC24D, RPL17, RFTN1, SERPINE3, APBA1, ADCY5, FGF3, ITGB5, FMOD, NCS1, WIPF1, TCEAL5,
IER5L, MAGED1, MAP6, VEGFA, ARF6, SLC26A11, TRERF1, PPP1R21, GRAMD2A, YPEL5, GPC4, GATA5, RNF144A, ZNF362, GALNT11, WWTR1, IGDCC3, OGN, CAMKK2, GPR39, KDM6B, CYFIP2, PIGC, RBCK1, ADGRG2,
FGL2, ART4, FSCN1, UGT2B17, MBNL2, RBP7, ST6GALNAC5, TMEM9, DOCK9, SETD7, SFT2D3, AMHR2, PKP1, NHSL2, RAD23B, LMNA, PDGFB, SP6, VCAN, SLC34A2, DUSP12, H2AC25, OAT, EPB41L5, RHOB,
TRIM55, PDLIM4, SOAT1, COX17, DCHS1, CDH24, ANKMY2, GPC3, PMM1, PALM2AKAP2, CTSH, NAA38, HEY1, GADD45A, PNLDC1, NIPAL2, AFF3, PXDC1, PKDCC, CLDN4, AKR1B10, FAH, TCEAL3, SHB, FBXL14,
ST14, COL15A1, POLE4, RPL37AP8, ADAM8, FBXO44, NPAS1, CSGALNACT1, ADCYAP1R1, LIPG, GPRC5C, TSGA10IP, GABRA3, PRSS35, PFKP, DNAH10, EPHX1, KLF2, DUOX1, FBRSL1, PFKFB3, IL13RA1, FMO4, ABCA8, IGFN1,
PRKACB, SLC22A23, LGR6, SHISA6, UBE2J1, VWCE, KRT10, CXCL14, LYN, MFSD12, SOX13, DPYSL3, MYO5B, PLA2G2A, SORBS3, TBC1D16, UGT2B10, WASF3, QPCT, CAB39L, N4BP2L1, SLIT3, CAMSAP1, ID2, MAP2K5,
SOX5, ADAMTS7, JDP2, KIAA1549, COMMD9, HNF1B, ANKS4B, CA14, PARM1, UCK2, SPARC, IL10RB, STK10, OVOL1, SNRPB2, CORO2A, SCAND1, NOG, GALNT18, SHROOM4, DUSP4, RBBP8NL, CPNE3, PKNOX2, ATP1A1,
IGBP1, LEF1, ARHGEF10L, NID1, GADD45B, LRRC1, FMO1, PDZD8, PRKAG2, CYP4X1, CCDC92, ENTPD4, SERPIND1, FBLN1, SEC61B, GALNT12, KBTBD4, OAS3, TSPO, SYCE1L, KCNQ3, MAPRE3, TSPEAR, RCAN3, ALPK2,
CCNG2, TSC22D3, PPP3CC, NENF, RABGAP1, ST3GAL6, PGM3, KRT222, CTNNBIP1, UQCRFS1, BAIAP2L1, PFDN1, GADD45G, CHAT, NUAK2, GSR, RDX, RPL37A, PLA2G12A, SVIL, ANXA8, COL18A1, LIN7A, CUEDC1, GSTA5,
CFL2, PRKCD, LLGL2, COLEC12, PTH2R, ITGA11, TM6SF1, PEDS1, KRT8, RRAGB, ITPKB, SYNJ2, KLC3, CA12, TAX1BP1, LTBR, SRPX, SELENOP, ACADL, TNFRSF11A, NLGN4X, CGN, SERINC2, GRHL2, RUSC2,
TGM5, EXOC3L2, KHDRBS1, PYGM, REPS1, CYP26A1, RPIA, NFKB1, INHBB, LHX1, ZNF22, IFT57, ZNF410, NXPE3, ATP7B, NF2, TTC7A, WASF1, RGS5, LRRN4, SNX3, FAM20C, TNC, TEAD3, ZMYND11,
NCK2, OAF, GATA3, TIMP2, ALDH2, RCAN1, CASP9, COPS8, PRRX2, ACOX3, NBL1, PSPC1, LONRF2, CD200, PRKD2, ADAMTSL2, FEZ1, R3HCC1, HOXB3, CPNE7, CTSL, MAPK13, FAM107B, MAPKBP1, RNASE1,
TGFBR3, PRKX, IL10RA, CEBPD, LEPROTL1, SMAD6, SNAI2, NKAIN1, ATP6V1G1, TMEM229B, DIP2C, SERINC1, LPCAT2, TMEM8B, ADGRD1, ASZ1, TLE2, PTPN21, PTGIS, YPEL1, NALF1, SLC2A8, TMEFF1, OSR2, OBSL1,
ALDH3B2, KCNK12, OVOL2, ITGB4, FLRT3, NME2, MSANTD3-TMEFF1, DTX4, CREB3L1, GPSM2, GSN, ZDHHC14, LAP3, BACE2, IRS1, ANXA6, GRID1, NHSL3, ACOT7, SH3GL3, PPP1R16B, PIP5K1B, LMOD2, SLC25A24, CCDC80,
KIF21B, TRIM38, CPEB4, IRF6, HSPA1A, IER3IP1, SPEG, PAWR, GNG2, PSTPIP2, CENPV, DKK3, GPR61, CNKSR3, DRD2, PRKCB, PALM, DEPTOR, SYN2, SMIM14, SORT1, NCEH1, RGS13, COL6A2, NAALAD2,
IGBP1C, KRT23, PENK, CACNG4, RAB32, SLC44A4, MED12, COL5A1, IL17RE, SHISAL2B, PLEKHG6, TSPAN3, EVI5L, CTSB, DNAJB1, TUBB6, ZNF628, FYB2, APBB1, GRHL3, SUSD1, CHMP1B, SLC35C1, PACS1, GPRIN2,
PGK1, TINAGL1, CFI, SEZ6L, ACER3, ERAP1, PRR36, AZIN2, SCARA3, HOXA13, ALS2CL, SGCG, GTF3A, NLGN4Y, FOS, DSE, UGT2B15, NXN, SH3BGRL2, LSAMP, WFDC2, BSPRY, FCGRT, RRBP1, MAPK8IP1,
PLEKHA7, SRSF5, ALPK3, ATXN10, GNG12, DCBLD1, GPNMB, GFOD1, DZIP1, PRDX6, MRAP2, NCAM2, DYNLT3, TPGS2, MLPH, PTK2B, SREK1IP1, CHD5, FLYWCH2, SHTN1, RASSF4, SLC7A2, NOL4, CTSV, ERP44,
SPON1, SLC75A1, SLCO2A1, MED13L, PON3, MAPK4, VPS26C, CFAP36, NKX1-2, IDH2, GSTA2, COLGALT1, CYP2R1, NOX4, HRH1, PEDS1-UBE2V1, CRB2, SLC29A4, CASK, FKBP1B, PHACTR2, MEGF6, GLCE, IFIT1, FZD1,
MICAL2, UGT2B4, TMEM98, SOD3, TMSB10, FSTL1, NEK6, ANXA11, HEXB, SMOC2, RANBP9, NSMF, ANKRD6, ST3GAL5, VOPP1, CDR2, TNFAIP8, MICOS10-NBL1, TYRO3, PRKY, SPINK1, STAT1, AKR1B15, NAAA, SLC16A11,
PLIN2, RGL1, MAL2, MID2, SLC47A1, NOS1AP, ZNF703, RNF182, SH3BP5, FRY, UQCRFS1P1, TMEM139, ARHGEF4, TCF7L1, SNX18, LGALS3, OPTN, MT1X, TMCO4, DAD1, PPP6R2, SLC6A20, SELENOK, OSTM1, ZFAND5,
TWSG1, DAZAP2, NEBL

Gene set: PMC8185471-mmc6.xlsx-up- And Downregulated genes-Day 6 SOX15- - Upregulated And Downregulated Genes Nearby Shared FO And FC Regions Respectively Related To Figure 6
Study: PMC8185471
